# SPDEF human tf ARCHS4 coexpression

Organism: Homo sapiens
Source: Enrichr library ARCHS4 TFs Coexp
Set type: genes whose expression correlates most with the named gene across public RNA-seq samples
Resource: http://amp.pharm.mssm.edu/archs4

Genes (299):
ABCC11 ABCC5 ABHD11 ABHD2 AC234582.1 ACACA ACP3 ADAM15 ADCY6 AGR2 AGR3 AKT1 ALDH3B2 ANKRD30A ANXA9 AP1M2 AP1S1 APH1A APPBP2 AR ARFGEF3 ARHGAP39 ARHGAP8 ARHGEF16 ARHGEF37
ARRDC1 ATP2C2 ATP6AP1 ATP8A2P1 BAIAP2 BCAM BCAS3 BICDL2 BLTP2 C1orf116 C9orf152 CACNA1H CACNG4 CAMSAP3 CANT1 CAPN9 CAPNS1 CASZ1 CCDC78 CD9 CDC42BPG CDC50B CDH1 CDS1 CELSR1
CENPB CEP170B CERS2 CGN CHRNA2 CKMT1A CKMT1B CLDN3 CLDN4 CLDN7 CLDN9 CNKSR1 CNOT12 CORO1B CPT1A CRACR2B CREB3L4 CRISP3 CSDE1 CWH43 CXCL17 CYB561 DDR1 DEGS2 DNPEP
DOP1B DYNC2I2 EEF1A2 EEIG1 EFHD1 EHF EIF4G1 ELF3 ELMO3 EMP2 ENTPD2 EPS8L1 EPS8L2 ERBB3 ERGIC1 ESR1 ESRP2 EVPL FAM174B FASN FGFRL1 FKBP4 FLNB FOXA1 FOXI1
FXYD3 G6PD GALNT3 GALNT6 GATA3 GFRA1 GFUS GNB2 GPR137 GPR160 GREB1 GRHL2 GRINA GSE1 H2AJ HAGHL HID1 HMG20B HOXB13 HOXC13 HSPB1 IDUA IGSF3 IL17RC INHBB
INPPL1 IQANK1 IRX3 IRX5 JPT2 JUP KAZALD1 KIF12 KIFC2 KLK2 KLK4 KRT18 KRT19 KRT19P1 KRT8 KRT80 KRT8P43 LLGL2 LRRC26 LRRC45 LSR LURAP1L MAL2 MARK2 MCCC2
MEN1 MESP1 MLPH MSMB MUC1 MUCL1 MYH14 MYO1C MYO5C NCOA3 NDRG1 NECTIN2 NET1 NHERF1 NHERF2 NHSL3 NKX3-1 NPDC1 NUMA1 P2RY2 P4HB PAK4 PCNX3 PIEZO1 PIP
PKP3 PLCG1 PLEKHS1 PLXNA3 PLXNB1 PLXNB2 PLXNB3 PMEPA1 PNPLA7 PPDPF PPP1R16A PRAC1 PREX1 PRLR PROM2 PRR15 PRSS22 PRSS8 PSMD6 PTPA PYGO2 RAB1B RAB25 RAD23B RASSF7
RBBP8NL RET RGL2 RHBDF1 RHOD RHPN1 RP11-40A7.2 RP11-5A19.5 RP11-810K23.10 RPS6KB1 RTN4RL1 S100A16 SACK1H SAPCD2 SCGB2A2 SCRIB SCYL1 SEC16A SEMA3C SEMA3F SH3GLB2 SHROOM1 SIM2 SIPA1L3 SLC22A23
SLC25A10 SLC25A29 SLC29A2 SLC2A4RG SLC39A6 SLC39A7 SLC44A4 SLC45A3 SLC9A1 SLC9A2 SMARCD2 SPATA20 SPINT1 SPINT2 SPON2 SPR SPTBN2 SPTSSB SREBF1 SRMS SSH3 ST14 STARD10 STEAP1 SULF2
SYCP2 SYNGR2 SYT7 SYTL2 TACSTD2 TBC1D9 TBC1D9B TBX2 TDRD1 TDRD5 TFAP2C TFF1 TFF3 THEM6 TJP3 TM7SF2 TMC4 TMED3 TMEM125 TMEM132A TMEM184A TMEM54 TMEM63B TMPRSS2 TPD52
TPRN TRGV9 TRIM37 TRPM4 TRPM8 TRPS1 TSPAN1 TSPAN13 TSPAN15 TSPAN17 TTC39A USP32 VANGL1 VPS37C VWA1 WFDC2 WWC1 XBP1 ZBTB42 ZBTB7B ZG16B ZNF217 ZNF385B ZNF664
